D-amino acid catabolic process
Aspergillus nidulans FGSC A4, Gene Ontology annotations

The chemical reactions and pathways resulting in the breakdown of D-amino acids, the D-enantiomers of amino acids.

Identifier: GO:0019478
Synonyms: D-amino acid breakdown; D-amino acid catabolism; D-amino acid degradation
Parent terms: is a amino acid catabolic process; is a non-proteinogenic amino acid catabolic process
Child terms with annotated genes: D-serine catabolic process (1)
Aspect: biological process
Evidence codes: IBA biological aspect of ancestor; IEA electronic annotation

Genes annotated directly (3):
- ANIA_00174 (FAD-dependent oxidoreductase): involved in, IBA; IEA
- ANIA_07187 (FAD-dependent oxidoreductase): involved in, IBA; IEA
- ANIA_10863 (FAD-dependent oxidoreductase): involved in, IBA; IEA

Further genes annotated to more specific terms (1):
- ANIA_07140 (D-serine ammonia-lyase DSD1)
